negative regulation of membrane protein ectodomain proteolysis
Xenopus tropicalis, Gene Ontology annotations

Any process that stops, prevents, or reduces the frequency, rate or extent of membrane protein ectodomain proteolysis.

Identifier: GO:0051045
Synonyms: down regulation of membrane protein ectodomain proteolysis; down-regulation of membrane protein ectodomain proteolysis; downregulation of membrane protein ectodomain proteolysis
Parent terms: is a negative regulation of protein catabolic process; is a negative regulation of proteolysis; is a regulation of membrane protein ectodomain proteolysis
Regulates: negatively regulates membrane protein ectodomain proteolysis
Aspect: biological process
Evidence codes: IBA biological aspect of ancestor

Genes annotated directly: involved in, IBA (4):
timp1 timp3 timp2 timp4
